Organism: Homo sapiens
Source: Enrichr library PFOCR Pathways 2023
Set type: genes read from a pathway figure of a published paper
Resource: https://pfocr.wikipathways.org/

Genes (39):
- CXCL10 (C-X-C motif chemokine ligand 10)
- CD38 (CD38 molecule)
- TNFSF14 (TNF superfamily member 14)
- PTPRC (protein tyrosine phosphatase receptor type C)
- DLK1 (delta like non-canonical Notch ligand 1)
- TRAF2 (TNF receptor associated factor 2)
- XCL1 (X-C motif chemokine ligand 1)
- POMC (proopiomelanocortin)
- OXT (oxytocin/neurophysin I prepropeptide)
- CD34 (CD34 molecule)
- REG1A (regenerating family member 1 alpha)
- DNM1 (dynamin 1)
- PPBP (pro-platelet basic protein)
- IGFBP1 (insulin like growth factor binding protein 1)
- IL18 (interleukin 18)
- WARS1 (tryptophanyl-tRNA synthetase 1)
- HCST (hematopoietic cell signal transducer)
- CXCL9 (C-X-C motif chemokine ligand 9)
- RARS1 (arginyl-tRNA synthetase 1)
- IL27 (interleukin 27)
- ITGAV (integrin subunit alpha V)
- CYP2C19 (cytochrome P450 family 2 subfamily C member 19)
- TIE1 (tyrosine kinase with immunoglobulin like and EGF like domains 1)
- NOTCH4 (notch receptor 4)
- CYP2D6 (cytochrome P450 family 2 subfamily D member 6 (gene/pseudogene))
- VCAM1 (vascular cell adhesion molecule 1)
- SLC5A5 (solute carrier family 5 member 5)
- ELN (elastin)
- PTPRCAP (protein tyrosine phosphatase receptor type C associated protein)
- ADCY6 (adenylate cyclase 6)
- IL21 (interleukin 21)
- ICAM2 (intercellular adhesion molecule 2)
- AIF1 (allograft inflammatory factor 1)
- PAM (peptidylglycine alpha-amidating monooxygenase)
- AGRP (agouti related neuropeptide)
- ZC3H12A (zinc finger CCCH-type containing 12A)
- IL2RG (interleukin 2 receptor subunit gamma)
- GHRH (growth hormone releasing hormone)
- DEFA4 (defensin alpha 4)

Set: PMC3852967 F3
Study: PMC3852967
